Organism: Homo sapiens
Source: HumanCyc, ConsensusPathDB

Genes (1):
- GALE (UDP-galactose-4-epimerase)

Pathway: UDP-N-acetyl-D-galactosamine biosynthesis I
